# pancreas_Kim07_34genes

Organism: Homo sapiens
Source: GeneSigDB
Tissue: Pancreas
Study organism: Human
Platform: APPLERA
Source paper: PMID 17414055, Table21

TABLE 2. Overexpressed Genes in pancreas Cancer With Lymph Node Metastasis

Genes (31):
- SERPINB3 (serpin family B member 3)
- RRP7A (ribosomal RNA processing 7 homolog A)
- GABRP (gamma-aminobutyric acid type A receptor subunit pi)
- GINS4 (GINS complex subunit 4)
- DAZAP1 (DAZ associated protein 1)
- PADI1 (peptidyl arginine deiminase 1)
- GPBP1L1 (GC-rich promoter binding protein 1 like 1)
- EPHX4 (epoxide hydrolase 4)
- PLXNA3 (plexin A3)
- VRK1 (VRK serine/threonine kinase 1)
- SULT1E1 (sulfotransferase family 1E member 1)
- SIX1 (SIX homeobox 1)
- KCTD14 (potassium channel tetramerization domain containing 14)
- KRT85 (keratin 85)
- CCDC117 (coiled-coil domain containing 117)
- HMGN1 (high mobility group nucleosome binding domain 1)
- USH1G (USH1 protein network component sans)
- PAK6 (p21 (RAC1) activated kinase 6)
- TMEM222 (transmembrane protein 222)
- EIF2S3 (eukaryotic translation initiation factor 2 subunit gamma)
- SLC4A11 (solute carrier family 4 member 11)
- NOP56 (NOP56 ribonucleoprotein)
- GLYR1 (glyoxylate reductase 1 homolog)
- CYP2J2 (cytochrome P450 family 2 subfamily J member 2)
- ZBTB45 (zinc finger and BTB domain containing 45)
- ACAP3 (ArfGAP with coiled-coil, ankyrin repeat and PH domains 3)
- SYTL1 (synaptotagmin like 1)
- DBNL (drebrin like)
- TPM3 (tropomyosin 3)
- AGK (acylglycerol kinase)
- LMNA (lamin A/C)
